microRNA set: sulfate adenylyltransferase (ATP) activity (GO:0004781)
Species: Homo sapiens
Database: miEAA, GO Annotations indirect mature

microRNAs (20):
hsa-let-7b-5p hsa-miR-100-5p hsa-miR-124-3p hsa-miR-1277-5p hsa-miR-1305 hsa-miR-18a-5p hsa-miR-190a-3p hsa-miR-208a-5p hsa-miR-208b-5p hsa-miR-223-5p hsa-miR-297 hsa-miR-3074-3p hsa-miR-335-3p hsa-miR-3924 hsa-miR-5011-5p hsa-miR-511-3p hsa-miR-567 hsa-miR-574-5p hsa-miR-6867-5p hsa-miR-873-5p
